Transcription factor: LEUTX (leucine twenty homeobox)
Species: Homo sapiens
Database: ChEA3 tissue library, liver
Content: genes co-expressed with the factor in samples of this tissue

Co-expressed genes (300):
ATP5F1AP4 RP11-580J4.1 SSX14P RP11-521P1.1 AC000077.2 RFC5P1 RP11-2L13.1 OR10K2 OR52H1 SPO11 RP6-186E3.1 GS1-466O4.3 RP11-192B18.1 OR4K3 TRBV22-1 C10orf120 AC062016.3 CLPTM1LP1 PHKG1P4 OR4C10P RP11-183K14.1 RP11-40H19.1 OR4C45 SQSTM1P1 TRBV7-1
RP11-305A4.5 CTD-2062O1.1 LL22NC03-23C6.12 RP11-35D5.4 OR4A50P RP5-884C9.3 KRTAP19-4 RP11-252C24.2 OR52R1 RP11-15J23.1 RP1-8B22.2 NUP58P1 RP11-617O8.1 CTC-499B15.1 PIGPP3 CYCSP44 NDUFA12P1 OR4A40P FRG2MP ENSAP3 RP11-90P16.2 RPL7P54 SPATA31D4 CST9LP1 OR4C48P
RP11-736I10.2 SPATA31D3 VN1R17P PGAM1P13 PRAMEF30P ELOCP32 ZNF736P1Y RANP5 OR52P2P SNRPCP2 NXT1P1 RP11-398A8.1 UQCRC2P1 CTD-2325K12.1 RP11-781E19.1 NDUFS5P3 AC018880.1 EIF4A1P8 RPS3AP30 EEF1B2P8 DPRXP7 OR10G8 AC092638.2 MAGEA7P OR2A25
HNRNPA1P1 BNIP3P22 RPEP3 HMGB1P28 SETP8 ELOCP3 RP11-68L18.2 RPS15AP3 OR5J1P GRXCR2 RP11-780M14.1 OR10G7 PRL TRAV24 OR10G3 COX6CP11 RP11-686D22.2 RP1-199H16.6 TOMM22P6 RP11-329N22.2 NRBF2P3 RP4-680D5.4 LL22NC03-24A12.8 ATF1P1 RP11-386B1.1
TEDDM2P RP11-19N8.6 CTD-2324A24.2 KRT18P56 AHCYP4 OR5H8 RPS10P21 RP1-21P18.1 LARP7P4 ACTR3P3 RNASE8 KYNUP2 AC007394.3 RP1-197J16.1 MAGEB3 MRPS16P2 RPSAP7 DPPA5P2 IGKV1D-43 RP11-128A6.3 AC018634.9 CTB-60E11.11 TRBV14 RP11-138H8.4 ARL2BPP6
SPATA16 AC008984.6 CTC-523E23.10 H2BW1 SUMO2P13 PGBDF RP11-59H1.1 LYLDT1 AC005740.4 CTAGE1 GCNT2P1 ZNF519P1 RP11-507D14.4 AC006499.2 IFNWP5 ARF4P1 RP11-1084J3.1 GAPDHP15 RP11-69M1.3 RP11-956A19.1 DUX4L51 CTD-2620I22.2 CT45A7 RP11-216P16.7 GUSBP10
RP3-340B19.2 RP11-83M16.1 RP1-136J15.1 RP11-700F16.2 RP11-190A12.7 RP3-382I10.2 C12orf42 MTND5P21 RPL17P40 CTD-2090I13.3 RPL31P47 WASF4P Z95114.7 APOOP5 RP11-47F1.1 SIGLECL1 AC007064.29 CDC27P2 MEIOSIN MTND4LP26 RP11-342L8.2 CLUHP4 HERC2P11 RP11-160H12.3 RP11-534L6.3
CLUHP6 SNRPCP6 RP11-760D2.10 HIGD2B LENEP ANKRD30BP1 RP11-715J22.1 RP3-401D24.1 RP11-432M8.18 RP5-903E17.2 GOLGA2P3Y OR13C2 OGFOD1P1 VTI1BP1 KRTAP8-1 PPIL1P1 CRIP1P3 RPSAP47 OR52B5P AWAT2 RPL23AP88 RP11-366L18.1 AC107083.1 RPS3AP12 AC005300.5
RNFT1P3 ST13P19 IGLV3-16 AC013267.1 RPS18P13 GPR21 OR11Q1P PPIAL4D RP11-57B24.2 TRAV16 AC011406.2 TXNDC2 ASS1P5 RP11-864N7.1 LILRA4 OR5M8 RP11-131J4.12 KRTAP10-6 RP11-227D13.2 UNC45B PRAMEF20 RP1-228P16.7 CLEC4C AP003385.2 RP11-63A23.2
RP11-69M1.4 CTD-2557P19.4 HMGB1P11 OR56A5 RP11-453D21.1 ANKRD26P2 VN1R69P RP11-421K23.1 BTN1A1 SPMIP7 GFAP CLEC9A AC004980.8 AC104698.2 PHKG1P2 TOPAZ1 RP11-162A12.3 RPL11P5 NDUFB10P1 NUTF2P7 PKMP1 TPM3P2 SPATA45 AP000619.5 CTD-2290C23.1
BRI3BPP1 AC008155.2 TRHR OR13C5 RP11-420K14.2 SEC63P2 SMARCE1P2 RP4-597J3.1 KRTAP19-3 TP53TG3B RPS4XP19 KRT18P35 RP4-803A2.1 THAP12P1 CXADRP2 PRELID3BP11 RP11-46A10.8 MYOZ1 RP4-607J2.1 RP11-420K14.6 AC007387.2 TSPAN2 RP11-379F4.1 RP11-368M16.6 HMGN2P22
RPL5P9 MARK2P4 S100A7P3 SINHCAFP2 PADI4 OR5M14P NPM1P39 IFNA5 XXBAC-BCX105D18.9 KIF4CP MUSK RP11-747H7.1 LINC02694 NXF4 MCEMP1 KLHL10 SPMIP2 KRT32 PIEZO1P2 IMPG1 RP11-345I18.4 GDF3 SPDYC CDCP2 CAPN11
